positive regulation of cation channel activity
Homo sapiens, Harmonizome dataset GO Biological Process Annotations 2025

Any process that activates or increases the frequency, rate or extent of cation channel activity. (Gene Ontology, GO_2001259)

Link: http://amigo.geneontology.org/amigo/term/GO:2001259
Set type: biological process
Association: gene-biological process associations from curated gene annotations
Measurement: association by literature curation

Genes (31):
- ANK2 (ankyrin 2)
- ACTN2 (actinin alpha 2)
- EDNRA (endothelin receptor type A)
- ASPH (aspartate beta-hydroxylase)
- TRDN (triadin)
- GALR2 (galanin receptor 2)
- CASQ1 (calsequestrin 1)
- LRRC55 (leucine rich repeat containing 55)
- ATPSCKMT (ATP synthase c subunit lysine N-methyltransferase)
- CALM1 (calmodulin 1)
- TMSB4X (thymosin beta 4 X-linked)
- LRRC26 (leucine rich repeat containing 26)
- PRKD2 (protein kinase D2)
- GSTM2 (glutathione S-transferase mu 2)
- STAC3 (SH3 and cysteine rich domain 3)
- STAC2 (SH3 and cysteine rich domain 2)
- STAC (SH3 and cysteine rich domain)
- LRRC38 (leucine rich repeat containing 38)
- HAP1 (huntingtin associated protein 1)
- SCN1B (sodium voltage-gated channel beta subunit 1)
- FGF13 (fibroblast growth factor 13)
- ANK3 (ankyrin 3)
- JPH2 (junctophilin 2)
- EDN1 (endothelin 1)
- GSTO1 (glutathione S-transferase omega 1)
- LRRC52 (leucine rich repeat containing 52)
- CALM3 (calmodulin 3)
- CTSS (cathepsin S)
- CALM2 (calmodulin 2)
- SLC6A4 (solute carrier family 6 member 4)
- GALP (galanin like peptide)
